Apoptosis suppressors, FerrDb: gene and evidence
Organism: Homo sapiens

DDB1: GOBP: negative regulation of apoptotic process [DDB1 inhibits Apoptosis; go]
SMAD6: GOBP: negative regulation of apoptotic process [SMAD6 inhibits Apoptosis; go]
XRCC2: GOBP: negative regulation of apoptotic process [XRCC2 inhibits Apoptosis; go]
ESR1: GOBP: negative regulation of apoptotic process [ESR1 inhibits Apoptosis; go]
ACAA2: GOBP: negative regulation of apoptotic process [ACAA2 inhibits Apoptosis; go]
ASIC2: GOBP: negative regulation of apoptotic process [ASIC2 inhibits Apoptosis; go]
SPRY2: GOBP: negative regulation of apoptotic process [SPRY2 inhibits Apoptosis; go]
KRT18: GOBP: negative regulation of apoptotic process [KRT18 inhibits Apoptosis; go]
USP47: GOBP: negative regulation of apoptotic process [USP47 inhibits Apoptosis; go]
PIAS1: GOBP: negative regulation of apoptotic process [PIAS1 inhibits Apoptosis; go]
DNAJC5: GOBP: negative regulation of apoptotic process [DNAJC5 inhibits Apoptosis; go]
ST3GAL1: GOBP: negative regulation of apoptotic process [ST3GAL1 inhibits Apoptosis; go]
PIP: GOBP: negative regulation of apoptotic process [PIP inhibits Apoptosis; go]
HIPK3: GOBP: negative regulation of apoptotic process [HIPK3 inhibits Apoptosis; go]
SLC25A6: GOBP: negative regulation of apoptotic process [SLC25A6 inhibits Apoptosis; go]
SLC25A4: GOBP: negative regulation of apoptotic process [SLC25A4 inhibits Apoptosis; go]
ADA: GOBP: negative regulation of apoptotic process [ADA inhibits Apoptosis; go]
GHITM: GOBP: negative regulation of apoptotic process [GHITM inhibits Apoptosis; go]
HSPA1B: GOBP: negative regulation of apoptotic process [HSPA1B inhibits Apoptosis; go]
MTRNR2L12: GOBP: negative regulation of apoptotic process [MTRNR2L12 inhibits Apoptosis; go]
SLC39A10: GOBP: negative regulation of apoptotic process [SLC39A10 inhibits Apoptosis; go]
PCID2: GOBP: negative regulation of apoptotic process [PCID2 inhibits Apoptosis; go]
KHDC3L: GOBP: negative regulation of apoptotic process [KHDC3L inhibits Apoptosis; go]
TYRO3: GOBP: negative regulation of apoptotic process [TYRO3 inhibits Apoptosis; go]
MEF2C: GOBP: negative regulation of apoptotic process [MEF2C inhibits Apoptosis; go]
